ICD10:I359
Homo sapiens, DISEASES (Jensen lab), knowledge channel; confidence from 1 to 5

Genes annotated directly (1):
- ELN (elastin): confidence 5, MedlinePlus
